# box C/D sno(s)RNA 3'-end processing

Organism: Arabidopsis thaliana
Source: Gene Ontology annotations
Aspect: biological process
Evidence codes: IBA biological aspect of ancestor

Any process involved in forming the mature 3' end of a box C/D RNA molecule.

Genes annotated directly (3):
- FIB1 (fibrillarin 1): involved in, IBA
- AT5G52490 (Fibrillarin family protein): involved in, IBA
- FIB2 (fibrillarin 2): involved in, IBA

Identifier: GO:0000494
Synonyms: box C/D RNA 3' end processing
Parent terms: is a sno(s)RNA 3'-end processing; is a box C/D sno(s)RNA processing
